# Decreased Interleukin-5 Secretion MP:0008703

Organism: Mus musculus
Source: Enrichr library MGI Mammalian Phenotype Level 4 2024
Set type: genes associated with a phenotype
Resource: http://www.informatics.jax.org/

Genes (20):
Bhlhe41 Tnfsf11 Il4 Nfatc2ip Stat6 Il17rb Rad50 Ccrl2 Hrh1 Il5 Rnf128 Il1rl1 Rsad2 Retnlb Prkcq CCL13 Ccr6 Ccr4 Il4ra Il13
